Factor: NRL (neural retina leucine zipper)
Species: Homo sapiens
Database: ChIP-Atlas target genes
Method: ChIP-seq peaks within 1 kb of the transcription start site, averaged over public experiments; at most 1,000 genes are listed

Genes ranked by mean peak score (1000):
NPAS4, XKR7, IQSEC3, INSM2, HTR5A, RAB37, CHGB, CPLX2, RANBP3, DTD2, GCFC2, GLRA1, SCFD1, LEMD3, PMS2, AIMP2, BARHL1, L1CAM, HEMK2, CELSR3, ABCC6, TIGD1, EIF4E2, IKZF3, KATNA1,
SLC25A21, DDX1, RFC1, SNAP25, SLC7A6OS, PRMT7, KDM3A, STX16, MED23, HECTD1, RMND5A, MRPL44, ANKRD36C, CDIP1, NUF2, MTRNR2L2, NTSR2, H4C11, EBAG9, WTAP, SOD2, MRPL3, H4C12, GTF3C3, MAPK8IP2,
EIF2S2, ANKRD36, PGRMC2, FAM227B, DTWD1, MFF, E2F6, CEP295, PTPRS, EPM2A, DHRS4L2, TOMM34, C14orf119, ACIN1, RBM28, NOC3L, GINS1, NDUFAF5, ESF1, TCAIM, FANCL, RPL31, PCNA, EPHA10, PHF3,
TMEM106B, SNRPB2, CPQ, SMIM26, NBPF1, HDAC4, G2E3, POLE4, ZFYVE27, AGPS, UBE2Q1, CMTR2, CERS6, ZNF337, LDAH, NUBP1, ZC3H15, NHLRC1, HEATR5A, TMEM230, BRMS1L, TM9SF1, SRSF6, RBM18, MRRF,
PEX3, ADAT2, LUC7L, RABGGTA, WDR35, POLR3E, LTV1, PTP4A2, MIA2, TMEM242, EVI5, VTA1, NMBR, PLEKHM3, PIK3R3, MTF2, HDAC2, ZSCAN26, TRMT11, RAD50, GOSR2, DYNLT2, ERMARD, AHI1, CCDC88A,
SNX5, MGME1, USP14, UNC80, KIAA1586, RPS15A, THNSL1, MIPOL1, PSMD3, ATP5F1E, SNRPB, SERINC3, GOPC, CRLS1, ASCC3, TMEM186, PMM2, PTDSS1, MTERF3, KIAA1958, HSDL2-AS1, GDAP1L1, TRIM44, PMVK, NABP1,
SDR39U1, MTRNR2L8, SAYSD1, RMDN2, MMP24, RWDD1, SPOP, PCNX4, LRRC59, SMPDL3A, ZNF451, NOL7, ACAD9, AATF, RSPH3, ASNSD1, ASDURF, ACSL3, ITPRID2, ZC3H6, SCGN, MOB4, LHFPL5, GCA, HUS1,
POLR2J3, PNPT1, RPL37A, PET117, KAT14, SDHAF3, RTF2, TSEN15, FRA10AC1, CTDSPL, PIGF, OXA1L, CRIPT, UFL1, PPP1R3C, USP40, RANBP2, MTMR2, THUMPD2, CNTRL, C5, LMCD1, ACYP2, RPIA, PSMF1,
GDAP1, XRCC5, LRP2BP, ANKRD37, DCAF10, MRPL17, ANKAR, ATP5MC3, ABCF1, NOB1, OPA1, SPAG16, EDEM2, DPY19L4, CCNL1, THOC3, MPHOSPH10, MCEE, H1-4, MOGAT1, PEX39, ZNF23, SLC25A36, RBM12, CPNE1,
UTP11, RPL37, DHRS4, THUMPD1, SEC23A, NME1-NME2, NME1, DNAH14, INTS12, GSTCD, ARB2A, ANKRD36B, PPP1CB, COPS8, PUM2, WDR36, STAT1, LCLAT1, DHRS4L1, TINF2, TMEM217, TBC1D22B, PHOSPHO2, DHDDS, CFAP210,
RBL1, GTF2H2C_2, GTF2H2, PELI1, PRMT5, HBQ1, VPS16, TTPAL, PCED1A, OGDHL, ARL6IP1, AIP, ABCA3, STK4, METTL9, H3C3, USPL1, MMAA, HMGB1, SLC35A3, H4C15, H4C14, ZNF473, VRK3, ROMO1,
NFS1, SLC44A1, FAM177A1, RNF130, DARS1, UNC50, MARCHF7, COA5, CKLF-CMTM1, CKLF, CLTC, MFAP3, FAM114A2, VRK2, TMEM14A, LOC389831, CFDP1, CDK5RAP1, NDUFS3, KBTBD4, CWC22, CSE1L, PMS1, ORMDL1, SGF29,
RBM45, KANSL3, SRSF7, EFCAB13, CFL2, DYNLRB2, CRNKL1, CFAP61, GTF2H2C, STAT3, H3C2, ZNF84, UGGT1, STX18, POLR2C, PNP, MBIP, ENOSF1, PHF20, DPY30, CTNNB1, GEMIN2, HSPE1-MOB4, HSPE1, HSPD1,
TTI1, RPRD1B, DHX40, AAR2, CD302, SRP54, CPPED1, STAM2, PSMD14, RPS7, RABL2B, ORC2, NCOA4, NRL, DCAF11, COPS7B, ODC1, VPS29, THUMPD3, RAD9B, MED31, COMMD8, COCH, C17orf100, ZFP1,
RNASEH1, TCFL5, TBC1D19, P4HA1, NT5DC1, TMX3, CCDC102B, URGCP, UBE2D4, MTHFD2, TRIP4, RALGAPA1, NCOA3, C7orf25, DCP1A, SVOP, HDDC2, C10orf88, TRIM26, MRS2, RBBP9, GMCL1, ATR, ANKEF1, CCT2,
DNAJC11, PDHB, IMPDH2, OXSM, NUDT15, NGLY1, NANP, ICE2, COMMD1, CCT4, TANK, CRBN, HAUS4, BCAT1, MDP1, DCP1B, RPL5, PRKAR1A, USP42, NCOA5, ITGB3BP, EFCAB7, TRMT6, MCM8, EIF3CL,
EIF3C, AGBL3, FBXO33, MTIF2, CCDC43, ASXL1, ZSCAN9, MRPL39, MARCHF4, NPPB, KLHL9, NAA20, ATP5MC2, GTPBP10, MLH3, PTPRN, CYP20A1, APMAP, SLX4IP, MMADHC, MKS1, CWC25, BAZ1A, EAPP, ZSCAN30,
SF3B6, FAM228B, CIMIP6, MANBAL, KIF16B, SCOC, HIBCH, FTCDNL1, XRN2, NSFL1C, DDX18, PIAS1, GNPDA2, FARSB, ZCCHC7, WASHC2C, DDX19B, DNAJC10, PKIG, CCDC92B, PPIL1, POLR1B, CEBPZ, TUBGCP3, HBS1L,
BAG2, EIF2D, SMARCAL1, GMNN, TP53RK, PDE11A, CASC3, WASHC4, TMEM14B, SC5D, IFNGR1, EIF4A3, SRSF1, CDC73, SLC9B1, PPP4R3B, HINT3, BIRC6, TBC1D7-LOC100130357, TBC1D7, TRAF6, RAG1, ERLEC1, CENPC, C2orf69,
ASB3, IFT70B, COPS7A, RDH14, OSBPL8, NET1, ADGRG6, FUS, ZSCAN31, PDXDC1, LAMP1, CTBS, ZCCHC3, PHF10, MRPL58, LRRCC1, H1-2, SCAPER, SEC23B, MTLN, MTX2, MNAT1, LACC1, GSTA4, CCDC122,
RAB18, GINS3, SRRM3, HPS5, GTF2H1, SNRNP48, TBC1D32, MXD1, ERCC4, PCTP, L3HYPDH, JKAMP, ALG1, KIZ, AKAP10, MRPL33, HEATR3, GPN1, CDC27, CCDC121, OLA1, KAT5, CSNK2A1, TNKS2, CSTF1,
AURKA, PDE1C, RMP64, NUCLEOLIN, DYNC2LI1, CISD1, C6orf89, WDR43, FAM120B, CCDC107, UBE2E3, SLC35B3, KAAG1, DCDC2, XKR9, UBE2D3, LACTB2, CISD2, PPME1, PALB2, DCTN5, C2CD3, ARL14EP, TRDMT1, REL,
MRPS35, CCDC83, PSMA1, PFDN4, NOL10, ITGAV, XTBD1, NMI, NEURL2, MYH7B, GSS, CTSA, TDP2, RNF103-CHMP3, PSMD7, IPO4, FRG1, CNPY3, ACOT13, SECISBP2, TMA16, MRPS5, MAN1A1, PTPN4, FOXJ3,
AGL, RRN3, GTPBP8, GRM1, DR1, C5orf63, STXBP6, SCAND1, NUS1, TTC23L, SRSF10, AARS2, PSMD12, HOMEZ, CPE, SDCBP, ORC4, MITD1, MBD5, FN1, EPHX2, COQ9, CIAPIN1, CDCA7, BBS5,
NBN, CCDC34, GFM1, DNAJC6, RUSF1, MTHFS, ESCO1, ZNF843, RIF1, TRPC4AP, FBXW2, SNRPD1, EXOSC9, COPS6, TRMO, MET, FBXO4, MRPL40, MFAP3L, HIRA, FAM133B, EML4, CHEK1, STXBP4, GATAD2A,
DLD, COX11, RPP21, PYURF, PIGY, LATS1, HERC3, EEA1, RPGRIP1L, MTHFD2L, LANCL1, FTO, CPS1, TOMM5, TEX14, RAD51C, NOL11, MPHOSPH6, EIF1, EBPL, CTR9, CCNC, ZSCAN12, PPIG, DNAJC24,
DCDC1, RIMOC1, TOP1, THTPA, HEXA, MRPL42, AMZ2, WDR11, SHQ1, DCPS, BLOC1S6, ALDH3A2, SLC39A3, FAN1, LSM2, HMGCS1, ZSWIM7, ZC3H8, TTC19, TFB1M, CEP126, ZNF638, FAABTP, PTP4A1, SULT6B1,
EIF2B3, DUS2, DDX28, CEBPZOS, CDK5RAP3, ZNF219, PHF1, KDM1A, ASAH1, ZNF322, SLC35F5, KICS2, IFT70A, HACE1, COPB1, TEFM, MRPL53, HM13, SEC31A, LIMS1, ERI1, ARHGAP18, RPN2, MROH8, RFX3,
EPS8, UGP2, TASOR, MARS2, GOSR1, FITM2, ZNF644, CRYM, ATRN, TNFRSF21, TATDN3, RUVBL1, RAB3GAP2, NSL1, NOP9, EEFSEC, DHRS1, PPM1D, KCNK12, IARS1, ECHDC1, BPHL, WDR89, NREP, MRPS23,
QTMAN, TAMM41, SLC3A2, IMMT, PKP4, CEP192, CCDC148, UQCC2, TEX10, SMAD5, H4C3, MTERF1, CDC16, BTF3, SEC62, RPL23, MIS18BP1, FOXN2, COX18, ZNG1E, ZNG1C, YAE1, TJAP1, LRCH3, NAGK,
COMMD2, USP37, SCAF11, RBM34, PRKRA, PJVK, MRPL21, MMUT, IGHMBP2, HMGA1, CNOT9, CENPQ, XPC, SNRNP200, NAPB, LSM3, TMEM169, RNF146, PECR, TRMT5, STEAP1, SLC38A6, GBE1, CD2AP, ANK1,
WASHC1, SCAND3, RMDN1, DCAF8, ZNF780B, RIOK1, GDF5, FERMT1, CEP250, CAGE1, UBXN4, OTULIN, NPHP1, IWS1, MRPL16, ABT1, COG7, CDC5L, RPS6, CUL5, TVP23C, SEPSECS, LYPLAL1, FMNL3, MCM3,
LMAN1, ETNK1, EFHC1, SLC25A13, NAT10, LOC112694756, AMACR, GXYLT1, GORASP2, TSN, PDCD6IP, LDHA, KDM8, EEF1AKMT1, CCDC138, C18orf32, ACTR5, ACTR3, TAF3, SMIM10L1, PRH1-TAS2R14, KANSL1, THADA, RNF149, PTPN1,
NXF1, EXOSC3, BIRC3, BCKDHB, CTNNBL1, RLIG1, ATP6V1B2, NCAPG, SUPT3H, SPATA7, MPZL3, FAM185A, TTLL4, TMEM182, SLC67A2, CHMP4A, POLR2M, TVP23B, SECISBP2L, FILIP1L, ERCC5, CROT, SSB, PNPO, ANXA4,
RGPD8, RGPD5, PGBD5, MRPL27, EME1, ABCD3, ZBTB9, MRPS30, KCTD18, EMC2, VPS52, RPS18, PCMTD2, KRCC1, ZNF624, PIGU, ABCB4, UBR2, HADH, GFPT1, CYB5R4, CDC37L1, WWOX, STEAP2, NUP54,
TSLIG3B, EXOC6B, CHRNB2, CCDC126, ZNF292, EXD1, CLK1, CHP1, SUPT7L, SLC4A1AP, RGPD6, POLR3B, MARCHF8, FMNL2, ARID5B, SENP1, PFKM, EXOC2, CLN5, TMX4, SCN9A, PEDS1-UBE2V1, PEDS1, ACBD6, ZNF76,
NUP62, IL4I1, ATF5, USP4, SST, RNF6, ESD, ATAD2B, HNMT, DNAJC19, ALKBH3, SLC35H1, CBFB, PLS1, C17orf75, PC, RNF115, RNF103, R3HDM2, PRMT2, POLR3C, KNOP1, ATP7B, ALG11, AKTIP,
SGO2, OSER1, NHEJ1, LAMTOR5, BCL7B, IFT56, RPS3A, PIKFYVE, PBLD, HNRNPH3, EZH1, CCDC91, PGCKA1, PPA2, POT1, GOT2, ZNF501, PYROXD1, MSL2, FAM162A, MIX23, CALM2, YIPF5, WDR33, MRPS9,
KCTD16, CCN2, TNFAIP3, TM9SF4, TBC1D15, PSMA6, PIGK, LOC100287896, LIPT2, TTC32, REXO5, ERI2, DIABLO, BAZ2B, WDHD1, SOCS4, PAH, TRAK2, STRADB, PRELID2, LONP2, KPNA2, HERPUD1, EPB41L4B, AIG1,
ABCC11, ATG16L1, DNAJC9, C16orf46, ZNF300, CCNT2, ARFGAP3, WDR75, VPS37A, STX7, PDRG1, CNOT7, TBP, PSMB1, PARP2, MRPS33, DCUN1D5, ADAT1, USP53, SRSF2, RSRC1, MFSD11, PREPL, CETN3, CAMKMT
